Organism: Mus musculus
Source: Alliance of Genome Resources curated wild-type expression
Aspect: anatomical structure

Genes expressed here (7):
- Brpf1 (bromodomain and PHD finger containing, 1): (TS27, knock-in reporter) PMID:24646517
- Dbh (dopamine beta hydroxylase): (TS21, RNA in situ) PMID:8922421
- Phox2a (paired-like homeobox 2a): (TS24, knock-in reporter) PMID:10882479; (TS21, immunohistochemistry) PMID:8922421; 2 more
- Phox2b (paired-like homeobox 2b): (TS21, immunohistochemistry) PMID:21674689
- Plxna3 (plexin A3): (TS24, RNA in situ) PMID:11241833
- Plxna4 (plexin A4): (TS24, RNA in situ) PMID:12591607
- Rgs4 (regulator of G-protein signaling 4): (TS21, RNA in situ) PMID:14627646

Structure: sphenopalatine ganglion
Identifier: EMAPA:36275
Parent terms: is a parasympathetic ganglion
